cysteine-type exopeptidase activity
Mus musculus, Gene Ontology annotations

Catalysis of the hydrolysis of C- or N-terminal peptide bonds in a polypeptide chain by a mechanism in which the sulfhydryl group of a cysteine residue at the active center acts as a nucleophile.

Identifier: GO:0070004
Parent terms: is a cysteine-type peptidase activity; is a exopeptidase activity
Child terms with annotated genes: cysteine-type carboxypeptidase activity (4); cysteine-type aminopeptidase activity (2)
Aspect: molecular function
Evidence codes: IEA electronic annotation; ISO sequence orthology

Genes annotated directly (4):
- Atg4d (autophagy related 4D, cysteine peptidase): enables, ISO
- Scrn1 (secernin 1): enables, IEA
- Scrn2 (secernin 2): enables, IEA
- Scrn3 (secernin 3): enables, IEA

Further genes annotated to more specific terms (6):
Mindy1, Ctsz, Ctsl, Blmh, Actmap, Mindy2
